Organism: Rattus norvegicus
Source: Wikipathways, Enrichment Map gene sets

Genes (25):
Akt3, Pde2a, Agtr2, Pten, Nox4, Prkcg, Itpr3, Prkaca, Plcg2, Gnaq, Nos3, Agtrap, Akt2, Mas1, Akt1, Plcg1, Agtr1b, Arrb2, Pdpk1, Agtr1a, Prkca, Itpr2, Dnm1, Itpr1, Calm2

Pathway: Angiotensin II signaling acute in thick ascending limbs
Identifier: WP3887
